PRKCZ
Homo sapiens, Harmonizome dataset Hub Proteins Protein-Protein Interactions

protein kinase C, zeta. Protein kinase C (PKC) zeta is a member of the PKC family of serine/threonine kinases which are involved in a variety of cellular processes such as proliferation, differentiation and secretion. Unlike the classical PKC isoenzymes which are calcium-dependent, PKC zeta exhibits a kinase activity which is independent of calcium and diacylglycerol but not of phosphatidylserine. Furthermore, it is insensitive to typical PKC inhibitors and cannot be activated by phorbol ester. Unlike the classical PKC isoenzymes, it has only a single zinc finger module. These structural and biochemical properties indicate that the zeta subspecies is related to, but distinct from other isoenzymes of PKC. Alternative splicing results in multiple transcript variants encoding different isoforms. [provided by RefSeq, Jul 2008] (NCBI Entrez Gene Database, 5590)

Link: http://www.ncbi.nlm.nih.gov/gene/5590
Set type: hub protein
Association: protein-hub protein associations from aggregated protein-protein interaction data
Measurement: association by data aggregation

Genes (149):
ADAP1 ADCY5 ADD1 ADD2 AFAP1 AICDA AJUBA AKT1 AKT2 AKT3 AQP9 BAX BLVRA BTK C1QBP CABP4 CASP3 CASP6 CASP7 CASP8 CASP9 CDC42 CDK5R1 CHAT CLASP1
CREBBP CSNK2A1 CSNK2B DAPK3 ECT2 F11R FADD FAM13A FAS FEZ1 FEZ2 FRS2 FYN GABARAP GEM GLRX3 GRB14 GRM5 GSK3A GSK3B HABP4 HAX1 HNRNPA1 HRAS HSP90AA1
IKBKB IL4R IRAK1 IRS1 IRS2 IRS4 JAK1 KCNA5 KRT10 LDB3 LLGL1 LLGL2 LNPEP MAP2K1 MAP2K5 MAPK1 MAPK14 MAPK3 MAPT MARK2 MARK3 MBP MSH2 MSH6 MYH10
NCF1 NCOA3 NFATC2 NFKBIA NR1H4 NREP NUCLEOLIN NUMB PARD3 PARD6A PARD6B PARD6G PAWR PDK1 PDLIM7 PDPK1 PEBP1 PIK3CG PIK3R1 PIN1 PPP1R14A PPP2CA PPP2CB PPP2R1A PPP2R1B
PPP2R2A PPP2R2B PPP2R2C PPP2R2D PPP3CA PRG2 PRKAR2A PRKCA PRKCD PRKCI PRKCQ PRKCSH PRKCZ PRKD1 PSEN1 PTEN RAC1 RAF1 RELA RHOA RIPK1 RPS6KB1 RPS6KB2 SERPING1 SLC22A8
SLC39A1 SLC39A2 SLC39A3 SMURF1 SP1 SQSTM1 SRC STAT3 STAT6 STK11 STXBP3 TBC1D4 TIAM1 TLR2 TRAF2 TRAF6 TRIM41 VHL WWC1 YWHAB YWHAG YWHAH YWHAQ YWHAZ
